Organism: Homo sapiens
Source: Harmonizome dataset DrugBank Drug Targets
Set type: drug
Association: protein-drug associations by manual literature curation
Measurement: association by literature curation

Genes (22):
SLC22A2, SLC22A1, SLC22A5, CHAT, CHKA, CHKB, SLC44A2, SLC44A3, ACHE, PCYT1A, BCHE, SLC44A1, CEPT1, SLC5A7, PLD2, PCYT1B, SLC22A4, PLD1, SLC22A3, CHDH, SLC44A4, PHOSPHO1

Gene list: Choline
A choline that is the parent compound of the cholines class, consisting of ethanolamine having three methyl substituents attached to the amino function. (Chemical Entities of Biological Interest Ontology, CHEBI_15354)
Link: http://www.drugbank.ca/drugs/DB00122
